Gene set: detection of bacterium
Species: Homo sapiens
Database: Harmonizome dataset GO Biological Process Annotations 2025
Description: The series of events in which a stimulus from a bacterium is received and converted into a molecular signal. (Gene Ontology, GO_0016045)
Link: http://amigo.geneontology.org/amigo/term/GO:0016045
Set type: biological process
Association: gene-biological process associations from curated gene annotations
Measurement: association by literature curation

Genes (13):
- SSC5D (scavenger receptor cysteine rich family member with 5 domains)
- CD1D (CD1d molecule)
- NOD1 (nucleotide binding oligomerization domain containing 1)
- HLA-DRB1 (major histocompatibility complex, class II, DR beta 1)
- HLA-B (major histocompatibility complex, class I, B)
- NAIP (NLR family apoptosis inhibitory protein)
- NLRC4 (NLR family CARD domain containing 4)
- PGLYRP4 (peptidoglycan recognition protein 4)
- NOD2 (nucleotide binding oligomerization domain containing 2)
- PGLYRP2 (peptidoglycan recognition protein 2)
- PGLYRP3 (peptidoglycan recognition protein 3)
- PGLYRP1 (peptidoglycan recognition protein 1)
- HLA-A (major histocompatibility complex, class I, A)
